Organism: Canis lupus familiaris
Source: Gene Ontology annotations
Aspect: biological process
Evidence codes: IBA biological aspect of ancestor; IEA electronic annotation

Genes annotated directly (2):
- VPS16 (VPS16 core subunit of CORVET and HOPS complexes): involved in, IBA; IEA
- YKT6 (YKT6 vesicular SNARE protein): involved in, IBA

GO term: vacuole fusion, non-autophagic
The fusion of two vacuole membranes to form a single vacuole.
Identifier: GO:0042144
Synonyms: homotypic vacuole fusion; homotypic vacuole fusion (non-autophagic); homotypic vacuole fusion, non-autophagic; vacuole fusion (non-autophagic)
Parent terms: is a vacuole fusion
